GO term: nucleosome
Species: Candida parapsilosis CDC317
Database: Gene Ontology annotations
Description: A complex comprised of DNA wound around a multisubunit core and associated proteins, which forms the primary packing unit of DNA into higher order structures.
Identifier: GO:0000786
Parent terms: is a protein-DNA complex; part of chromatin
Aspect: cellular component
Evidence codes: IEA electronic annotation

Genes annotated directly: part of, IEA (10):
HHT1, CSE4, HHF1, CPAR2_107090, HHT2, HTA3, HHT21, HHF22, HTA2, HHO1
